allantoate deiminase activity
Arabidopsis thaliana, Gene Ontology annotations

Catalysis of the reaction: allantoate + H2O + 2 H+ = (S)-2-ureidoglycine + NH4+ + CO2.

Identifier: GO:0047652
Parent terms: is a hydrolase activity, acting on carbon-nitrogen (but not peptide) bonds, in linear amidines
Aspect: molecular function
Evidence codes: EXP inferred from experiment; IBA biological aspect of ancestor; IDA direct assay; IEA electronic annotation

Genes annotated directly (1):
- AAH (allantoate amidohydrolase): enables, EXP PMID:16496096; IDA PMID:18065556; IDA PMID:19935661; IDA PMID:23940254; 2 more

Shown not to apply (1):
- UAH (ureidoglycolate amidohydrolase): enables, IDA PMID:18065556
